# PD183316

Organism: Homo sapiens
Source: Probes & Drugs

Targets (4):
- HTR3A (5-hydroxytryptamine receptor 3A): biochemical pActivity 6.36
- HTR2A (5-hydroxytryptamine receptor 2A): biochemical pActivity 5.92
- HTR2C (5-hydroxytryptamine receptor 2C): biochemical pActivity 5.92
- HTR2B (5-hydroxytryptamine receptor 2B): biochemical pActivity 5.92
